Gene set: risperidone BOSS
Species: Homo sapiens
Database: Enrichr library DSigDB
Set type: genes related to a drug: targets, kinase assay hits, perturbation signatures and literature links
Resource: http://tanlab.ucdenver.edu/DSigDB/DSigDBv1.0/

Genes (48):
- AATF (apoptosis antagonizing transcription factor)
- ABCA3 (ATP binding cassette subfamily A member 3)
- ADRA1A (adrenoceptor alpha 1A)
- ARSD (arylsulfatase D)
- ATP8A2 (ATPase phospholipid transporting 8A2)
- BDNF-AS (BDNF antisense RNA)
- BORA (BORA aurora kinase A activator)
- CD52 (CD52 molecule)
- CDT1 (chromatin licensing and DNA replication factor 1)
- CNR1 (cannabinoid receptor 1)
- CYGB (cytoglobin)
- CYP2C8 (cytochrome P450 family 2 subfamily C member 8)
- CYP2D6 (cytochrome P450 family 2 subfamily D member 6 (gene/pseudogene))
- CYREN (cell cycle regulator of NHEJ)
- DDR2 (discoidin domain receptor tyrosine kinase 2)
- DRD1 (dopamine receptor D1)
- DRD2 (dopamine receptor D2)
- DRD3 (dopamine receptor D3)
- FGA (fibrinogen alpha chain)
- HLP (hyperkeratosis lenticularis perstans)
- HTR1A (5-hydroxytryptamine receptor 1A)
- HTR1B (5-hydroxytryptamine receptor 1B)
- HTR1D (5-hydroxytryptamine receptor 1D)
- HTR1E (5-hydroxytryptamine receptor 1E)
- HTR1F (5-hydroxytryptamine receptor 1F)
- HTR2A (5-hydroxytryptamine receptor 2A)
- HTR2C (5-hydroxytryptamine receptor 2C)
- HTR4 (5-hydroxytryptamine receptor 4)
- HTR6 (5-hydroxytryptamine receptor 6)
- HTR7 (5-hydroxytryptamine receptor 7)
- HTT (huntingtin)
- IL6 (interleukin 6)
- INS (insulin)
- KCNH2 (potassium voltage-gated channel subfamily H member 2)
- LEP (leptin)
- MC4R (melanocortin 4 receptor)
- NNT (nicotinamide nucleotide transhydrogenase)
- NR3C1 (nuclear receptor subfamily 3 group C member 1)
- PLXNA3 (plexin A3)
- PNPLA3 (patatin like domain 3, 1-acylglycerol-3-phosphate O-acyltransferase)
- PRCP (prolylcarboxypeptidase)
- PRL (prolactin)
- RASL12 (RAS like family 12)
- SIL1 (SIL1 nucleotide exchange factor)
- SLC6A3 (solute carrier family 6 member 3)
- TACR2 (tachykinin receptor 2)
- TNF (tumor necrosis factor)
- TNFRSF13C (TNF receptor superfamily member 13C)
